Organism: Drosophila melanogaster
Source: Alliance of Genome Resources disease annotations
Evidence codes: IEA electronic annotation

Associated genes (3):
- egr (eiger): implicated via orthology, IEA based on Eda (Mmu)
- pan (pangolin): implicated via orthology, IEA based on LEF1 (Hsa)
- Traf6 (TNF-receptor-associated factor 6): implicated via orthology, IEA based on Traf6 (Mmu)

Further genes annotated to more specific terms (2):
- cact (cactus)
- key (kenny)

Disease: hypohidrotic ectodermal dysplasia
An ectodermal dysplasia that is characterized by malformation of ectodermal (skin, hair, teeth and sweat glands) structures including hypotrichosis (sparseness of scalp and body hair), hypohidrosis (reduced ability to sweat), and hypodontia (congenital absence of teeth).
Identifier: DOID:14793
Parent terms: is a hypohidrosis; is a anodontia; is a ectodermal dysplasia; is a hypotrichosis
Child terms with annotated genes: ectodermal dysplasia and immune deficiency (2); ectodermal dysplasia 1 (1)
